# hsa-miR-483-5p

Organism: Homo sapiens
Source: Harmonizome dataset TargetScan Predicted Conserved microRNA Targets
Set type: microRNA
Association: target gene-microRNA associations predicted using conserved miRNA seed sequences
Measurement: association by computational motif search

Genes (9):
- MPZ (myelin protein zero)
- SRSF4 (serine and arginine rich splicing factor 4)
- SLC12A5 (solute carrier family 12 member 5)
- ARK2C (arkadia (RNF111) C-terminal like ring finger ubiquitin ligase 2C)
- SELENOO (selenoprotein O)
- C1QL1 (complement C1q like 1)
- FHIP2B (FHF complex subunit HOOK interacting protein 2B)
- SCRT1 (scratch family transcriptional repressor 1)
- ELK1 (ETS transcription factor ELK1)

Link: http://www.targetscan.org/cgi-bin/targetscan/vert_70/targetscan.cgi?mirg=hsa-miR-483-5p
